Organism: Homo sapiens
Source: Gene Ontology annotations
Aspect: biological process
Evidence codes: IBA biological aspect of ancestor; IDA direct assay; IEA electronic annotation; ISS sequence or structural similarity

Genes annotated directly (4):
- SOX9 (SRY-box transcription factor 9): involved in, IBA
- SHH (sonic hedgehog signaling molecule): involved in, IBA
- PTPRZ1 (protein tyrosine phosphatase receptor type Z1): involved in, ISS; IBA
- CDK5 (cyclin dependent kinase 5): involved in, IDA PMID:18042622

Genes annotated directly: involved in, ISS; IEA (4):
SLC8A3, TPPP, MIOS, CADM4

Genes annotated directly: involved in, IEA (9):
- BOK (BCL2 family apoptosis regulator BOK)
- VTN (vitronectin)
- NTRK2 (neurotrophic receptor tyrosine kinase 2)
- CDKN2C (cyclin dependent kinase inhibitor 2C)
- NOTCH1 (notch receptor 1)
- OLIG2
- GPR17 (G protein-coupled receptor 17)
- CSK (C-terminal Src kinase)
- BNIP3 (BCL2 interacting protein 3)

Genes annotated directly: involved in, ISS (4):
- SOX8 (SRY-box transcription factor 8)
- SOX10 (SRY-box transcription factor 10)
- MYRF (myelin regulatory factor)
- CNP (2',3'-cyclic nucleotide 3' phosphodiesterase)

Further genes annotated to more specific terms (30):
- ABCA2 (ATP binding cassette subfamily A member 2)
- B4GALT5 (beta-1,4-galactosyltransferase 5)
- B4GALT6 (beta-1,4-galactosyltransferase 6)
- CD9 (CD9 molecule)
- CFH (complement factor H)
- CLU (clusterin)
- CNTN1 (contactin 1)
- CNTNAP1 (contactin associated protein 1)
- EIF2B1 (eukaryotic translation initiation factor 2B subunit alpha)
- EIF2B2 (eukaryotic translation initiation factor 2B subunit beta)
- EIF2B3 (eukaryotic translation initiation factor 2B subunit gamma)
- EIF2B4 (eukaryotic translation initiation factor 2B subunit delta)
- EIF2B5 (eukaryotic translation initiation factor 2B subunit epsilon)
- FA2H (fatty acid 2-hydroxylase)
- GPM6B (glycoprotein M6B)
- GSTP1 (glutathione S-transferase pi 1)
- HES5 (hes family bHLH transcription factor 5)
- LPAR1 (lysophosphatidic acid receptor 1)
- LYN (LYN proto-oncogene, Src family tyrosine kinase)
- MAG (myelin associated glycoprotein)
- MIR26A1 (microRNA 26a-1)
- NSUN5 (NOP2/Sun RNA methyltransferase 5)
- OLIG1
- PLP1 (proteolipid protein 1)
- PTEN (phosphatase and tensin homolog)
- SOX11 (SRY-box transcription factor 11)
- SOX13 (SRY-box transcription factor 13)
- SOX6 (SRY-box transcription factor 6)
- TENM4 (teneurin transmembrane protein 4)
- TGFB1 (transforming growth factor beta 1)

GO term: oligodendrocyte differentiation
The process in which a relatively unspecialized cell acquires the specialized features of an oligodendrocyte. An oligodendrocyte is a type of glial cell involved in myelinating the axons of neurons in the central nervous system.
Identifier: GO:0048709
Parent terms: is a glial cell differentiation; part of central nervous system development
Child terms with annotated genes: oligodendrocyte development (33); spinal cord oligodendrocyte cell differentiation (2); oligodendrocyte cell fate commitment (1)
